# spermatogenic failure 72

Organism: Homo sapiens
Source: Alliance of Genome Resources disease annotations
Evidence codes: IAGP association of genotype and phenotype

A spermatogenic failure characterized by multiple morphologic abnormalities of the sperm flagella, resulting in lack of sperm motility, that has material basis in homozygous mutation in the WDR19 gene on chromosome 4p14.

Associated genes (1):
- WDR19 (WD repeat domain 19): implicated, IAGP

Identifier: DOID:0070571
Synonyms: SPGF72
Parent terms: is a autosomal recessive disease; is a spermatogenic failure
